Argininemia
Rattus norvegicus, PathWhiz, Enrichment Map gene sets

Identifier: PW000183
Note: members projected from human orthologs

Genes (12):
Ass1, Gpt, Otc, Got2, Slc1a5, Cps1, Gls2, Arg1, Glud1, Slc1a4, Asl, Slc25a15
